Gene list: IZ in dorsolateral prefrontal cortex
Species: Homo sapiens
Database: Harmonizome dataset Allen Brain Atlas Prenatal Human Brain Tissue Gene Expression Profiles
Set type: tissue
Association: gene-tissue associations by differential expression of gene across tissues
Measurement: gene expression by microarray

High expression (1640):
OR6C75, NR2E3, LOC340085, OR10A2, RAB41, OR8D4, DYNAP, OR51G2, FAM3D, STKLD1, MTMR7, DNAH17, TBC1D28, SYPL2, WWTR1-AS1, RCOR3, EGFR, TTI1, U2SURP, CBX8, ABHD6, OR5D14, MAGEB18, LRIT2, UMPS,
SLC16A9, BCL2L15, KCNJ15, BIN3-IT1, ADAM30, GPR31, LOC441528, MIXL1, ACSM2A, ZBTB12, BORCS8-MEF2B, SETX, CACNA1S, TAAR2, ZNF627, SLC29A2, TEX36-AS1, TUBA1B, KRTAP21-2, FAM47A, DDX20, LOC400943, PLA2G15, C12orf56, GSTCD,
LOC644083, TRGV5, ARHGAP42, MGC15885, MEDAG, BARX1, PPBPP1, APLN, CEP295, C4BPB, SRPK3, CERS3, C21orf58, GPR50, MARCHF8, CASP16P, METTL4, TAAR5, PDE6A, GGT3P, FOXI3, SESTD1, CLEC4E, ELMO3, CCIN,
SPINK8, HMGA2, ZNF625, SLC24A2, LRIT1, POGLUT3, ARCN1, FDXACB1, MAFF, RHAG, UPB1, SPOCD1, PDGFRA, JADE3, ZNF121, MYADML, ROCK1, VCY, SLC17A3, GIPR, HCAR2, CD276, SRRM5, SLC5A4, LYPD3,
MYSM1, OR51G1, LOC440180, CDRT4, TAS2R14, P2RY10, ZNF497, USH2A, RAPSN, DEFB130A, DAZL, LINC01126, HNRNPU, LARP1BP1, ZNF274, TAS2R50, SLIRP-OT1, RASA1, ZC3HC1, ACTL7A, MCM9, NLRP5, SLC44A1, CRB3, ADGRF2P,
MSMB, ZNF597, PCDHGB1, ADM, SERINC4, LOC729173, PADI4, GZMM, RHEX, CDH5, LINC03122, FZD7, ZNF35, OVOL3, GUCY2GP, SPATA12, KRTAP5-10, GPD2, KLHL11, ZNF439, LOC388248, CHRNB1, LYSMD1, CSNK1G1, GAB4,
MUC6, SLC22A11, GALR3, N4BP1, IL9R, ZNF362, CTRL, ZACN, HHIP, ZNF688, SLC5A2, LOC650157, PRSS53, KRTAP11-1, SF3A3, LOC389607, INHBC, RNF139, ADAM33, ZAN, LOC100130987, NOS3, AMOT, EPS8L3, SPDYE2,
OR3A3, TPP2, SPRY3, DCAF10, FGF4, FRS2, OR10A6, CCR10, NCR1, FBXL3, DEFB118, LOC90246, POMGNT2, FER1L5, SLC22A10, S100A12, KIF18B, ZNF700, NRROS, CCDC86, CCDC163, CEMP1, SYCP1, PUM2, OR8B2,
LOC100132147, LOC100128288, C3orf85, BRICD5, ZNF836, SERPINA4, DUX4L15, AUNIP, KPRP, NLRP9, ULBP1, RCOR2, BAAT, KIAA1143, GLMP, SNX11, DTX1, DCLK2, TBL1XR1, CUZD1, SIGIRR, OR56B1, IRGM, IPMK, GPR18,
PTBP3, FHDC1, GPR78, LINC00661, NHS, LINC00261, FOXI1, ARK2N, RBM33, OR6W1P, TP53TG5, TMEM40, SHANK2-AS3, SAR1A, LHB, DEFB129, CXCR2, TJP1, MUC3A, CFP, PER3, MSL2, OR14C36, TMEM151A, RTN4RL2,
LRRC41, RPL23AP64, FOXE3, PRR32, SS18, DDX3X, GFI1B, LINC00207, ZDHHC19, GPR3, IL7R, ADAM20, RBPJL, LBP, HOXC5, JPH2, MARF1, DUSP21, KRTAP10-8, GPANK1, KRTAP5-9, WDR5B, SERPINF2, LINC01559, KRTAP10-6,
SLC28A3, PRR35, HMGXB4, MAS1L, PLEKHA3, SLC6A17, SEPTIN3, IL12RB1, LOC100132062, ADGRF1, ZC4H2, TRIM40, ADGRL4, PNPLA5, SOS2, TIMM50, TBX5, OR4D6, FCRL2, TP53INP2, OR5T2, APOL1, FLJ20712, CCL16, RNASE2CP,
LDHC, PRAMEF7, FOXD2-AS1, OR1S2, TMEM143, FCN1, LOC619427, APCS, SPATA46, LCE1A, DUS1L, FFAR3, IL22RA2, TRMT10A, OR51D1, SLC35D1, OR10G2, BNIP3, KRTAP23-1, FUT7, MUC16, IBA57, PHOSPHO1, MSL1, LRRC3C,
ZXDB, PLCXD2, ANKRD53, SWSAP1, AQP2, SPNS2, IL19, GARIN1A, IL17RD, TTLL3, TMEM245, PRTN3, SPATA2L, DCAF12L2, CBLC, ADAM29, GGT1, NELFA, PEX26, RNF44, TAF6, IGSF6, TMED7, ZNF442, DEDD2,
KPNA1, FOXD1, OR52R1, EPHX3, TTBK2, MAGEA2, ACVRL1, ZNF292, PLAA, OR10H2, PITX3, RMDN2, SLC16A12, OR6N2, BACH1, CLDN2, WDR89, ASTN2, KATNBL1, OR5A1, STEAP4, RGP1, GJA5, LINC02693, ACSM2B,
VAV2, KRT74, ZNF433, CYP2B7P, B3GALNT2, DLL3, ZNF385A, SCGB3A2, SLCO1A2, MYH10, HLTF, RPS13, LCE2D, CIROZ, TAS2R46, TLK1, MYH14, SPATA19, SLC37A3, PATL1, RFX7, OR51S1, ORMDL3, PROP1, PDCL3P4,
MAP4K1, RBMY1A3P, SOX7, GPR15LG, E2F4, TLR10, KCNV2, NSUN5, MAPK8IP3, PLA2G2C, RHBDL1, TSBP1, CCL24, DDO, GPRC5A, CBARP, PLAAT2, TAS2R60, OR8U9, PLA2G2A, CACNG4, TRPM5, MEFV, TMEM185B, CPA5,
TBC1D27P, NUP188, KRTAP2-3, SRY, POTEA, COQ9, MYOG, CCR9, ZFP41, RASIP1, FSCB, IGF2-AS, JCHAIN, SLC29A4, QNG1, DBX1, OR51F1, ZNF440, WFS1, TMEM92, KIF24, GPR82, TAS2R20, LOC100128843, SMCR5,
TNS1, ITPRIP, LINC00545, RAB42, LCN1, CREB3L1, CASKIN2, ZCCHC7, ANO6, GSTA5, CSH1, LINC00954, FTMT, LCE3E, DNTTIP2, LOC100129478, POLR1HASP, DCDC2B, RHPN2P1, DEFB4A, C9orf153, KRT85, RHOD, LINC00115, PKP1,
S1PR3, CYP4F2, NFATC4, GPHB5, IFNL3, TAF7, SLC6A9, KRTAP5-8, IP6K3, ASB16-AS1, TAS1R1, NDOR1, TMEM174, RNF168, RELT, MMRN2, DEFB135, POLE, ZNF846, HOXD13, KRTAP19-8, SH3BP1, DRC5, MIS12, LOC400099,
ACP7, RECQL, LOC284926, GPR37L1, KLK3, FBXW12, CILP2, TNFSF14, TCF7, HCN2, KRTAP10-9, STRN4, SPINT3, LOC401480, NCKAP1, DIRC1, AKAP7, HBBP1, HELZ2, NPHS2, R3HDML, NEUROG3, CR1, CLEC14A, DEFB115,
DGCR2, PODXL, HHIPL1, HTR6, DEFB123, IL27, PXN, SGCA, TRDMT1, ZNF812P, LOC554207, CXCR1, DNASE1L3, ZNF778, CTRC, CRNN, SOX30, GPT, OR2M7, EVX1, HS3ST3B1, KRTAP13-2, MIR1-1HG, SPANXN5, SLC28A1,
KIR3DL1, ZNF503-AS1, CEACAM16, C17orf107, HSPG2, POLM, PNPLA1, TCEANC, CCL22, LCE2C, MYH11, LVRN, HERC4, GBP1, MRPL30, COP1, HHLA2, KPLCE, NUP62, SP7, ICA1L, DEFB124, ZXDA, ZNF674, MYO1A,
CFHR5, OR6N1, TBC1D20, GPRC5D, DMWD, G0S2, GARIN2, ALX1, P2RY4, SLFN12, UGT2B11, FCER1G, CSAG3, TRPV3, UBR1, ZBTB7C-AS2, MDP1, ARHGEF15, DEFB119, SUN5, KRT14, FBXO31, LALBA, FAM50B, SCNN1G,
SERPINE1, CCL8, OPN1LW, CDK15, SLAMF8, LHFPL5, KRTAP5-11, LTA, MTMR1, PSMB11, KRTAP5-1, LMOD1, FBXL19, CIZ1, PROS1, SLC6A18, GPR4, PCDH1, TTC22, OR10H4, AMN, TMEM117, DEFB104A, EPOP, WFDC10B,
RIPOR1, PCDH15, SLC19A2, NMUR2, AQP5, ADCY10, CATSPER2, DOCK3, KCNQ1, RPL26, LINC00652, SLC38A8, UBASH3B, LOC100129455, PTH, SNX30, MAGEA12, SMCO3, PROKR1, NOC2L, OR2T6, C4BPA, INTS6, VPS13B, ISLR,
FCRL1, PTCH2, LY86, SLC35C1, ANO7, MATR3, IFNA1, OR2C1, RHOG, OR11H12, MCCD1, ASCL5, LPA, MINK1, KRTAP5-2, LOC284600, LINC02914, QRFP, C8orf74, CYP17A1, OTOF, SF3B4, CD19, MON2, C11orf42,
SPATA25, BEND3P3, ZNF107, LCE3A, TOP1, KRTAP5-5, ZNF774, CCT8L2, AAK1, IL10RB, LMAN1L, WDR38, UCN2, XKRY, ZBTB42, OR6Q1, TMEM277P, EYS, OTUD7A, SSTR3, HSPC081, PRR21, PLAC4, STAM2, INSL4,
MSANTD4, EOLA1-DT, MYEOV, WDR75, DUOXA2, INTS2, PFKFB3, VAMP4, WDR81, ZBTB1, SLC34A2, WAS, OR3A2, RRP15, STRC, MNMIP1, TSPAN10, CDK5R2, ZNF491, SAMD10, STX19, LOC100129104, DOK7, ADGRE3, TAB3,
MAGEA9, LOC79999, GJC3, ZNF354A, UBE2G2, RASD2, TPT1P13, SERTAD2, CRPPA, KRTAP8-1, SLC10A1, TP73, TRIM23, PASK, SLC2A1, TMEM151B, FOXL1, EIF5AL1, SACK1E, TDRD6, SLC16A1, ADAMTS6, MBD3L3, SH2D6, USP31,
ZNF579, OR2S2, FAM90A27P, ZBTB7A, LOC284412, VEGFA, TAS2R40, AMTN, FOXR1, DEFB128, LOC284648, OR10C1, CD93, ODAPH, SRGAP2C, ARL11, IL37, DPT, MROH6, LINC00847, SAXO1, OR8B3, HIVEP3, CGB2, TOMM20L,
GPATCH2L, BEST4, TCP11, CRYGN, SLC39A9, RAB39A, MAP3K11, OR52W1, RNF138, RPL3L, LCE1D, KRTAP10-5, CWC22, PRSS57, GMCL2, SLC26A4, C16orf96, SNX20, UBTFL1, ABCA11P, MUC12, LYSMD3, ANKRD2, MN1, ABCC6,
LCE1C, CBLB, YIPF2, KRTAP13-1, FGFR4, KISS1R, HAND1, C4orf50, FBXO11, SNAI1, GRK4, DCST1, SPTBN2, RGR, TRIM74, TRIM61, HAMP, ARL5A, POLK, CA5A, FAM181B, DOT1L, SRPK1, C11orf21, SLC36A2,
SCN1A, TLE4, CCN3, LRRC57, GUCY2D, LCP1, MECOM, C11orf58, PRSS58, RPS17, AOC4P, TAS2R45, GAPDHS, ICAM4, ZNF137P, SIGMAR1, ZBED5, PIP, IGSF23, PLBD2, PGK2, GPR135, GNA15, CD7, PRR22,
PRRX1, PCDHA9, NUDT19, ANKRD49, ZNF12, ATP8B3, SLC12A9, MFSD2B, OR1D2, FITM1, TET1, NXF3, ALDH3B2, CRX, OR1N1, SPEM1, GFRAL, KREMEN2, IL25, PRAMEF12, EXOC3L1, SLC39A14, TNFSF13, EIF4E3, MECP2,
OSGIN1, EZH1, ALKBH2, MYMK, KCNA3, SPRY4, ATP8A2, FAM138F, FBLN7, TNXB, WDR37, FRMD1, SLC35G5, C5orf46, FFAR1, TNFRSF8, ADGRG3, ADM5, ISM2, KATNB1, ODF4, OLIG2, OR51T1, KRTAP9-8, ADH4,
DNAJC2, DEFB126, FLJ36848, FUT3, LRRC31, TNFRSF18, HOXD9, GSX1, PIK3CG, SCGB1A1, DMC1, AUTS2, TCF15, WDR43, CT47A11, ARFGEF2, RBMXL3, LOC284009, HTR3C, SLC1A2, HNF1A-AS1, CASQ2, CYP2B6, SLC22A14, OR2F1,
LENG8, SLC17A4, OR11A1, THAP1, PRR25, SUGCT, COL20A1, SEMA4B, DLGAP3, GDPD1, GRXCR2, DIPK2B, SLC52A1, LINC01554, LOC100128364, ABHD13, ZNF680, RDH14, FAM215A, REN, CYP7A1, KRTAP9-4, ZCCHC4, TFRC, ERVV-1,
MBLAC2, TET2, ABCG2, KCNT1, KRT38, ECT2L, TRPV5, SERHL2, TLX1NB, WFDC10A, NKAP, CDKN1A, APOA4, ZNF788P, LACTBL1, SRBD1, SLC17A9, TSSK1B, CEACAM7, PILRA, LGALS9, BORA, GLCE, LOC100132705, RPS4Y2,
PVRIG, ZNF740, AJAP1, PHF3, FMO2, RP1L1, VWA5B2, COBL, ITIH1, DYNLL2, CYP3A43, NEK8, KRTAP1-3, PDE4C, TAF3, ALPG, CLPS, GIPC3, SEZ6, CYP26C1, SEMA4C, SRM, FAXDC2, SIRPB1, GYPA,
VWCE, PARD6B, UHRF2, UCN3, PRPF40A, MAGEB1, OR2M1P, LOC389033, IL17F, CCL15, NFIB, GALNTL5, PP12613, GNAI3, PROSER3, ASB9, IFNAR2, H1-7, GRIK5, TPRG1, CTRB1, POU2F2, GNPNAT1, SLC5A1, JMY,
MTCL2, KRTAP6-1, TAP2, PRSS47P, ZSCAN20, POTEF, ESPN, IGFALS, CELA2A, CLEC10A, CES1, EPN2, SLAMF6, PCAT4, NOLC1, TCL6, PHGR1, KLHDC10, CNNM2, PTGES2-DT, PLA2G5, CRLF2, PIRT, IRAK2, FAM124A,
FAM180A, PDE7A, KRTAP9-2, ZNF823, ANKRD33, FRMD8, SCAP, UPK3B, PLA2G12B, RPS24, LOC100132005, OR5F1, MIER2, USP49, FMO1, ITLN1, MGAT5, NKX2-3, WDR93, PHC1, RASGRP3, CNFN, ZNF763, LOC100130264, ZMYND15,
BAIAP2L1, LLGL1, WDR77, LOC645195, KLK13, GPR157, SPMIP8, HDHD5-AS1, RTN4R, XIST, CARD16, PRR15L, LRRC15, ALOXE3, JOSD2, OPTC, DIP2A, NEU2, WFDC12, CLEC2B, LRRC10B, UBR4, GREM1, GPR45, LOC100132304,
SIGLEC5, SOAT2, MPHOSPH10, UGT2A1, FTH1P14, MYBPC3, LEFTY2, UGT1A9, GNL3, CELA1, LAX1, OR5H1, MMP25, TOGARAM1, GRB7, GRM2, UBA6, SLC7A1, UCP1, IGHG2, LRRC26, FLJ13224, GH1, FGF3, KCNE3,
PALMD, RPL11, NRDE2, DLX4, ARTN, MRPL11, PFKFB1, KLF14, TRIM17, MYL2, FLJ32742, C22orf46P, LINC01530, ANKRD30BL, OR6M1, TSLP, ANKRD36B, P4HA1, MAL, ADA2, ZNF649, GMNC, CCDC134, RGSL1, PTPN22,
SCAF1, CGAS, SLC46A3, UBE2DNL, LOC114224, POFUT1, OR52L1, CDHR1, MDGA1, DND1, TICAM1, ZNF677, MARCHF7, AQP7P1, CD2AP, CELA2B, TINAG, RLIMP3, LOC100131943, ZNF708, FLT4, TBR1, SKP2, RBP7, ZNF268,
ACBD3, OR2T34, OR8J3, NPFFR1, CALHM5, ASB4, KRTAP10-7, NSFP1, SEMA3C, OTOA, SOX18, TTTY14, REXO1, MIR600HG, RTP5, ZBTB20-AS1, CGGBP1, RNPC3, ZNF177, SCGB1C1, AFDN-DT, ANAPC10, SLC11A1, MRGPRE, HDGFL3,
NR6A1, SCARF1, TTPA, NRIP2, C12orf60, KMT2E, SMAD7, CACNA1E, CISH, SPCS3, ELN, ARID3C, RALGAPA1, NKX2-8, RAET1K, SPX, IRF2BPL, MVP, ASGR2, ETV4, TFF1, AZGP1, TEX46, GAL3ST2, TRMT9B,
TRMT13, POFUT4, DAND5, MAB21L2, LINC00312, PZP, MAPK1IP1L, OR10W1, FAM162A, TASL, CD79A, PARGP1, TMCO2, ARPC1A, CCDC83, FIGLA, PGAP1, OR7D4, VWA3A, KCTD5, RPAP2, PMS2P9, FKBP8, CLDN11, RXFP4,
GYG2, PATE3, KRTAP13-4, LEF1, LRG1, MAG, S100A8, NOX4, CEACAM20, SLC22A23, KRTAP12-2, GCH1, CSF3R, COPB1, CABP5, RGMA, TTC14, CWC27, GPSM3, ABCA7, PPP2R1B, FAM186B, ADAM7, P2RY2, FAM221B,
WDTC1, ZNF227, LOC100288560, OR10G3, SLC25A46, MEF2D, CACNG5, SIAH2, BHLHA15, GLG1, LOC100130815, KCNN4, CHD1, LIMCH1, OR52K2, SEC63, GDF11, GPX1, TM4SF18, KRTAP19-5, TM4SF4, ALS2CL, SECISBP2L, OR2T12, LRRC10,
CRHR2, TBX21, HASPIN, BLNK, IL18, ZMYM6, EMX1, SLC9A2, LARP1B, POPDC1, DELEC1, STAG3L1, NXPH4, KCNJ4, BCAP29, LOC728673, NOL6, PLAC8L1, RBPMS2, OGT, SMCR8, NKX2-5, TINAGL1, NLRP6, CIB3,
GNB3, UPK2, MRC2, VPREB3, FLJ34521, ESF1, BRD3OS, METTL25, PFN4, FGF8, TNFSF8, KRT3, GRPEL2, OR10J3, TTTY6B, ESRP2, OMP, PIK3R6, MS4A1, ZNRF2P1, MS4A7, PANK1, C5orf22, CD84, LOC339059,
ECSCR, PLEK2, SH2D1A, FBXL14, KLHL30, SLC22A20P, VSIR, PGF, SLU7, ZNF157, UPK3A, CDC42EP3, MSMP, RALGAPA2, AMER2, SPACA5, TBC1D29P, VGLL3, RPL36A, RAC3, APCDD1L, GSN, PNLIPRP2, KRTAP19-1, PTF1A,
TTC31, GIMAP8, CCDC15, TRIM55, ZNF879, SLC10A3, LGR6, ELOVL7, MISP, TAPBP, ZKSCAN8P1, OR6C65, KLK6, SOX10, LTBR, CEP83, WDR12, EVA1C, REG3A, OR8G2P, SLCO1B7, ZNF638, DTX2, OR5V1, BCAS1,
KCNAB3, LOC100128108, NEMF, LIMS1, SLK, SPINK6, ZNF833P, FLJ13744, KRT16, SNX12, LEMD2, TEX56P, CPZ, ERLEC1, KRT32, TSLIG3B, LCE2B, COIL, NHERF2, VNN2, HOXA11, OR8D2, CPT1A, TEX19, ATN1,
PRAMEF1, MYRF, GPALPP1, MAFA, RFX4, MAP4K5, ADCY7, SYCN, OR13C4, MOS, GMPPB, SSU72L6, STARD8, OPN1MW, MAP3K13, WDR36, HDX, OR6X1, POU2F3, AFAP1L1, DAB1, PRR23B, TLX2, GPR156, INSYN2B,
S100A9, KIR2DL4, EML6, OR5AP2, DRD4, RNASE13, NKX2-6, SDK2, KRT81, SHPK, VAMP2, CYB561D1, GPSM1, ODF2L, CHAD, CIITA, DENND5B, VCAN, ANKRD37, ZNF544, OR2V2, DENND3, TMEM94, TMEM105, ZNF525,
ZNF701, OPN4, KCNK9, HGS, CCDC61, PRSS55, USP26, KRTAP17-1, LOC440173, PRB4, OR6V1, TMEM201, FBXO24, HERPUD2, C16orf90, ZNF99, ORM1, KLK14, CTBP2, ADRA1A, ZNF395, PGC, NXNL2, TTC23L, TGIF2LX,
DND1P2, TRIM64EP, ANKRD20A12P, PARP10, MIOX, C1orf54, OR1G1, SIGLEC15, IL1RAP, CEBPZ, BPI, FLJ44635, MS4A6E, KRTAP10-11, ZBTB8B, TMEM63C, SPAST, FOXC1, SLC45A2, ELK4, TDO2, CYTOR, RRM2B, HNF1A, IGFN1,
ACTL9, ASB1, RAPH1, GUSBP11, SGPL1, FBXL19-AS1, OR1D4, DUSP4, NIM1K, KCNMB1, PRSS36, MYBPH, DNASE1L2, WFDC13, C19orf67, GDF15, SPMAP2, GABRP, ZNF550, PEAR1, POLI, UGGT1, ZNF415, ITGA2B, ALX4,
HTR1B, ZNF699, PRDM7, COL28A1, ZFPM1, PXYLP1, LOC390760, SEMA3E, PRSS21, RNASE7, C10orf55, PALB2, ZNF154, CSNK1D, ILRUN, OR6Y1, SYNGR4, SLC16A3, IRX1, ERC2-IT1, UGT2B7, CCDC185, ACE2, TCL1B, CYLC1,
OR8H1, OR5K3, GRN, TMEM114, RBIS, TBX1, CTDSPL2, GPD1L, FIGNL1, HES7, INPP5D, CYP11B1, MCAT, PLAUR, DPPA3P2, RTN4RL1, MTNR1A, TCL1A, MYO1G, APBA3, MCCC2, BEST1, TCAF2, DIS3, ITGAL,
GIMAP1, ZNF799, RPL21P44, POLR3B, CYP4F12, RPL26L1, TEKT4, ZMYM2, OR7A17, AQP10, RPL30, SP5, SLF1, KRTAP2-1, LOC100128816, RRH, GAPDH, SLC25A21, OR7G2, TPO, KDM4D, TPRXL, BCORL1, LPO, KRTAP20-2,
GCM1, OR5L2, KIAA1210, OR6C74, LHFPL7, PRR23A, ZNF319, PKN1, FKBP10, IAPP, FNDC3A, TUBA3D, SLC16A6, CASKIN1, TDRP
